Organism: Homo sapiens
Source: HGNC gene groups

Members (4):
HMG20A, HMG20B, HMGXB3, HMGXB4

Gene group: Non-canonical high mobility group
Identifier: HGNC group 512
Parent terms: subgroup of High mobility group (HMG)
